Organism: Homo sapiens
Source: Harmonizome dataset HMDB Metabolites of Enzymes
Set type: metabolite
Association: protein-metabolite associations by manual literature curation
Measurement: association by literature curation

Genes (34):
APOE, P4HB, LPL, PNLIPRP1, CPT1B, CPT2, PNPLA4, MOGAT3, PLB1, MOGAT1, LIPG, CPT1A, MTTP, CD36, LIPE, MGLL, APOA4, LIPF, APOA5, MOGAT2, APOC3, CES1, PNPLA3, PNLIP, DGAT1,
APOB, APOA1, CEL, CETP, SLC27A1, LIPC, DGAT2, LIPA, PNLIPRP2

Gene list: TG(20:3(5Z,8Z,11Z)/18:3(6Z,9Z,12Z)/20:4(5Z,8Z,11Z,14Z))
Link: http://www.hmdb.ca/metabolites/HMDB51164
